Organism: Mus musculus
Source: miEAA, miRWalk GO mature

microRNAs (1):
- mmu-miR-223-3p

microRNA set: GO0006091 generation of precursor metabolites and energy
